Organism: Homo sapiens
Source: DSigDB
Evidence: PubChem bioassay activity

Targets (3):
- AHR (aryl hydrocarbon receptor): AhR Potency (uM) 20.0875 uM; Potency 27.306 uM; Potency 49.7453 uM; AhR Potency (uM) 53.7137 uM
- ESR1 (estrogen receptor 1): Ratio Potency (uM) 43.6519 uM; Ratio Potency (uM) 56.2566 uM; Potency 56.3016 uM; Potency 61.6524 uM
- NFE2L2 (NFE2 like bZIP transcription factor 2): Potency 21.6899 uM; Ratio Potency (uM) 25.2886 uM; Ratio Potency (uM) 27.9738 uM; Potency 35.217 uM

Compound: 2-NAPHTHOL
